# TG(24:1(15Z)/22:5(7Z,10Z,13Z,16Z,19Z)/20:3n6)

Organism: Homo sapiens
Source: Harmonizome dataset HMDB Metabolites of Enzymes
Set type: metabolite
Association: protein-metabolite associations by manual literature curation
Measurement: association by literature curation

Genes (34):
- APOE (apolipoprotein E)
- LIPC (lipase C, hepatic type)
- MGLL (monoglyceride lipase)
- LIPF (lipase F, gastric type)
- CES1 (carboxylesterase 1)
- CPT1B (carnitine palmitoyltransferase 1B)
- PNLIPRP2 (pancreatic lipase related protein 2 (gene/pseudogene))
- APOA4 (apolipoprotein A4)
- MOGAT3 (monoacylglycerol O-acyltransferase 3)
- PLB1 (phospholipase B1)
- CETP (cholesteryl ester transfer protein)
- PNPLA4 (patatin like domain 4, phospholipase and triacylglycerol lipase)
- CEL (carboxyl ester lipase)
- CD36 (CD36 molecule (CD36 blood group))
- APOB (apolipoprotein B)
- LIPA (lipase A, lysosomal acid type)
- LIPG (lipase G, endothelial type)
- SLC27A1 (solute carrier family 27 member 1)
- LIPE (lipase E, hormone sensitive type)
- MOGAT2 (monoacylglycerol O-acyltransferase 2)
- PNLIPRP1 (pancreatic lipase related protein 1)
- PNPLA3 (patatin like domain 3, 1-acylglycerol-3-phosphate O-acyltransferase)
- APOA5 (apolipoprotein A5)
- DGAT2 (diacylglycerol O-acyltransferase 2)
- MTTP (microsomal triglyceride transfer protein)
- MOGAT1 (monoacylglycerol O-acyltransferase 1)
- LPL (lipoprotein lipase)
- PNLIP (pancreatic lipase)
- P4HB (prolyl 4-hydroxylase subunit beta)
- CPT2 (carnitine palmitoyltransferase 2)
- APOC3 (apolipoprotein C3)
- APOA1 (apolipoprotein A1)
- DGAT1 (diacylglycerol O-acyltransferase 1)
- CPT1A (carnitine palmitoyltransferase 1A)

Link: http://www.hmdb.ca/metabolites/HMDB52353
